# Fanconi anemia complementation group O

Organism: Xenopus tropicalis
Source: Alliance of Genome Resources disease annotations
Evidence codes: IEA electronic annotation

A Fanconi anemia that has material basis in homozygous mutation in the RAD51C gene on chromosome 17q21-q24.

Associated genes (1):
- rad51c (RAD51 paralog C): implicated via orthology, IEA based on RAD51C (Hsa)

Identifier: DOID:0111096
Synonyms: FANCO
Parent terms: is a autosomal recessive disease; is a Fanconi anemia
